Organism: Danio rerio
Source: FishEnrichr library GO Biological Process GeneRIF Predicted zscore
Set type: genes predicted for the term from their co-expression with genes already linked to it

Genes (89):
sox19a, rac1a, neurog1, snu13b, ssrp1a, gbx1, dbx1b, sox3, cdkn1ca, selenoh, sox21a, apela, dld, cxcr4a, esco2, cenpw, sox11a, foxi1, snap25a, ube2ib, pou5f3, nusap1, arhgap1, elavl1a, nkx6-1,
npy, carm1, sox2, sox11b, lbr, etv4, pcna, nkx6-2, nop10, ccnd1, gar1, gdf3, fras1, ncaph, sp9, isl2a, ewsr1a, tbx16, ube2ia, her8a, smarca4a, vox, wdr18, dla, dvl2,
slc1a2b, plrg1, notch3, greb1, stm, ezh2, hdac1, hes6, nipblb, ascl1b, sae1, slc43a1a, dhfr, hcfc1a, ajuba, col18a1a, ddx39ab, id1, cntn1b, snw1, frem2a, vrtn, hoxd4a, asb11, pth2,
sp5l, ddx27, col4a5, ccdc136b, leo1, olig4, gja1b, ttk, prim1, smo, fbl, dkc1, s100b, cdk9

Gene set: cell proliferation in hindbrain (GO:0021534)
